Organism: Homo sapiens
Source: Enrichr library ARCHS4 TFs Coexp
Set type: genes whose expression correlates most with the named gene across public RNA-seq samples
Resource: http://amp.pharm.mssm.edu/archs4

Genes (299):
Z83313.1, ROGDI, AMIGO1, YWHAEP1, VANGL2, AJAP1, DPYSL3, RSRC2, YWHAG, SNN, DACH1, PLCL1, GPM6A, CALM1P2, POU3F3, RBFOX2, GNG2, APBA2, APP, PHF21B, MATCAP1, RCOR2, CNTFR, IRX1, PTPRS,
RPL23AP77, L1CAM, KCNJ6, KLHL29, LSAMP, CHD4, PBX1, NOVA1, NEFM, DCHS1, RPL6P2, ZNF281, RP13-88F20.1, RP3-403A15.5, DUSP26, EVI5L, KIF3C, CCER2, DUSP8, DPYSL4, RBMXL2, RHBDL3, NREP, SLC6A3, NYAP2,
MARCHF4, DYNC1LI2, SBK1, CDKN1C, PTPN9, CNGA3, NACAD, ELAVL2, RPL6P21, ZNF608, LINGO1, KIF5C, DCLK2, TMTC2, DPYSL5, RUFY3, GAP43, ELAVL3, C14orf132, SV2A, STMN1, KIAA1549, CELF5, KIF21A, RPL23AP87,
PTPRD, DBN1, MTCL3, RP6-159A1.2, ROBO1, ELMOD1, RGMA, SFPQ, MAP1B, PCBP4, XKR7, ELF2, RSF1, ZFTA, ZBTB46, DDAH2, DENND2A, EN1, POU3F2, RAB3C, DRD2, GDF11, SCRT1, MAP4K4, CH17-140K24.8,
MYT1L, GPC2, CRMP1, HSPA12A, STOX2, NDFIP1, ASIC1, NPAS3, NEFL, RTN4, MTMR9, FZD3, FNBP1L, TSPAN11, POU4F2, TUBA1A, SLIT1, GDAP1L1, AGAP1, AFAP1, BARHL2, SMIM18, PCDHGB6, STMN2, RGMB,
EBF1, DPF1, EPHB2, CNTN2, TMEM74B, SKOR1, LHX1, NCAM1, CHRNA4, FAT3, EN2, CACNG7, MOSMO, LHX5, SSBP3, GNG3, MDGA1, H3-3A, NR2F1, NMNAT2, SLC32A1, RHEBP1, APLP1, ZNF532, ROBO3,
GTF2IP1, PRR36, MARCKSL1, CARMIL3, FBXL16, GDI1, ZNF423, RPS6KL1, CNIH2, SCHIP1, RHNO1, ST8SIA2, KIF1B, GPRIN1, SCN3A, BRSK2, KIDINS220, ZIC1, TUBB2A, AGPAT4, KIF3A, NFASC, TUBB3, SRRM3, UNCX,
SOX12, KALRN, NHLH1, KIF21B, CELF4, PTN, KLHL35, SRGAP3, CCNI, PEG10, STMN3, ZMIZ1, ENOX1, GRIN2D, CTNNA2, TMEM163, DNER, NYAP1, ARK2C, FAM171A2, PDZRN4, SLC35E2B, ZNF536, GRIN3A, PRRT2,
WIF1, SAMD14, ATAT1, SOBP, MAP6, DYNLL2, KLC1, RP11-543P15.1, SARM1, WDR82, MANEAL, NKAIN4, RP11-382A20.3, INA, TCEAL5, NXPH4, RP13-140E4.1, COL1A2, CHL1, PPP1R1A, CHRNA3, CTNND2, INSM1, MAGED4B, IGLON5,
BASP1, PCDH8, SERTAD4, PLPPR3, NAV1, NGRN, B4GALNT4, LHFPL4, DRAXIN, TUBB2B, APC2, CACNA2D1, NHLH2, UBE2QL1, MYT1, TMEFF1, PLXNA1, ZSCAN21, CHST8, GYG2, GPR173, DCC, NEUROD4, LRCH2, ATP9A,
CSNK1E, SCN3B, AFDN, IGFBPL1, POU4F1, SUFU, FNDC5, NSG2, ITSN1, FIMP1, LRRC55, TRIB2, MYEF2, XYLT1, CCDC88A, ADGRL3, ABI2, FAM168B, MSANTD3-TMEFF1, PBX3, ELAVL4, MAPT, GFRA1, CELF3, NEO1,
ONECUT2, CELSR3, PIP4K2B, TMSB10, ZNF618, STMN4, FAM241B, DCLK1, NKAIN1, SEPTIN3, PSD2, CCDC184, TAGLN3, TCAF1, FBLL1, EBF2, NTM, UCHL1, MAP2, ZC2HC1A, NES, AUTS2, PKIA, PPM1L

Set: EBF3 human tf ARCHS4 coexpression
